Organism: Homo sapiens
Source: TargetScan Human 7.2
Method: predicted from conserved seed matches in 3' UTRs; 8mer sites are usually the strongest, then 7mer-m8 and 7mer-A1

Predicted targets whose best site is 7mer-a1 (107):
- TPT1 (tumor protein, translationally-controlled 1)
- SLC30A2 (solute carrier family 30 member 2)
- ELN (elastin)
- CD2BP2 (CD2 cytoplasmic tail binding protein 2)
- CHURC1 (churchill domain containing 1)
- PAFAH1B2 (platelet activating factor acetylhydrolase 1b catalytic subunit 2)
- MIGA2 (mitoguardin 2)
- SRSF10 (serine and arginine rich splicing factor 10)
- RPS6KA3 (ribosomal protein S6 kinase A3)
- MGAT1 (alpha-1,3-mannosyl-glycoprotein 2-beta-N-acetylglucosaminyltransferase)
- CDR1 (cerebellar degeneration related 1)
- ZCCHC24 (zinc finger CCHC-type containing 24)
- ARHGAP9 (Rho GTPase activating protein 9)
- EPOR (erythropoietin receptor)
- TIMM10B (translocase of inner mitochondrial membrane 10B)
- LRCH4 (leucine rich repeats and calponin homology domain containing 4)
- PLPP3 (phospholipid phosphatase 3)
- OARD1 (O-acyl-ADP-ribose deacylase 1)
- BTN2A2 (butyrophilin subfamily 2 member A2)
- BTN3A2 (butyrophilin subfamily 3 member A2)
- DPF2 (double PHD fingers 2)
- C6orf62 (chromosome 6 open reading frame 62)
- DUSP4 (dual specificity phosphatase 4)
- MINDY2 (MINDY lysine 48 deubiquitinase 2)
- MED28 (mediator complex subunit 28)
- DLK1 (delta like non-canonical Notch ligand 1)
- TMEM170A (transmembrane protein 170A)
- MPV17 (mitochondrial inner membrane protein MPV17)
- AC010441.1
- PAOX (polyamine oxidase)
- PRICKLE2 (prickle planar cell polarity protein 2)
- CALR (calreticulin)
- MRPL4 (mitochondrial ribosomal protein L4)
- STX4 (syntaxin 4)
- LACTB2-AS1 (LACTB2 antisense RNA 1)
- DDX49 (DEAD-box helicase 49)
- TBC1D15 (TBC1 domain family member 15)
- CCM2L (CCM2 like scaffold protein)
- HMGB1 (high mobility group box 1)
- GRIN2B (glutamate ionotropic receptor NMDA type subunit 2B)
- LSM5 (LSM5 homolog, U6 small nuclear RNA and mRNA degradation associated)
- RNASE13 (ribonuclease A family member 13 (inactive))
- THRB (thyroid hormone receptor beta)
- VANGL2 (VANGL planar cell polarity protein 2)
- ZNF652 (zinc finger protein 652)
- TBC1D10C (TBC1 domain family member 10C)
- RDH8 (retinol dehydrogenase 8)
- TGFB3 (transforming growth factor beta 3)
- STK4 (serine/threonine kinase 4)
- ARPC4 (actin related protein 2/3 complex subunit 4)
- SETBP1 (SET binding protein 1)
- PGPEP1 (pyroglutamyl-peptidase I)
- EHD3 (EH domain containing 3)
- ABCA9 (ATP binding cassette subfamily A member 9)
- TMEM129 (transmembrane protein 129, E3 ubiquitin ligase)
- UBE2Q1 (ubiquitin conjugating enzyme E2 Q1)
- RASSF5 (Ras association domain family member 5)
- PLEKHG1 (pleckstrin homology and RhoGEF domain containing G1)
- BTBD19 (BTB domain containing 19)
- OVOL1 (ovo like transcriptional repressor 1)
- BTN2A1 (butyrophilin subfamily 2 member A1)
- CCDC180 (coiled-coil domain containing 180)
- COL9A2 (collagen type IX alpha 2 chain)
- SORD (sorbitol dehydrogenase)
- MRPS35 (mitochondrial ribosomal protein S35)
- FADS3 (fatty acid desaturase 3)
- MRPL17 (mitochondrial ribosomal protein L17)
- AQR (aquarius intron-binding spliceosomal factor)
- LCMT2 (leucine carboxyl methyltransferase 2)
- FBN3 (fibrillin 3)
- MYO10 (myosin X)
- CDKN2B (cyclin dependent kinase inhibitor 2B)
- PAG1 (phosphoprotein membrane anchor with glycosphingolipid microdomains 1)
- FBXO41 (F-box protein 41)
- SOX17 (SRY-box transcription factor 17)
- TOM1 (target of myb1 membrane trafficking protein)
- BTN3A1 (butyrophilin subfamily 3 member A1)
- PHC2 (polyhomeotic homolog 2)
- LRRC75A (leucine rich repeat containing 75A)
- MAPK4 (mitogen-activated protein kinase 4)
- ATG2A (autophagy related 2A)
- ALG9 (ALG9 alpha-1,2-mannosyltransferase)
- SVEP1 (sushi, von Willebrand factor type A, EGF and pentraxin domain containing 1)
- MED29 (mediator complex subunit 29)
- HAO1 (hydroxyacid oxidase 1)
- ST3GAL3 (ST3 beta-galactoside alpha-2,3-sialyltransferase 3)
- BABAM2 (BRISC and BRCA1 A complex member 2)
- CNNM1 (cyclin and CBS domain divalent metal cation transport mediator 1)
- PRR15L (proline rich 15 like)
- OCEL1 (occludin/ELL domain containing 1)
- MFHAS1 (multifunctional ROCO family signaling regulator 1)
- GGA1 (golgi associated, gamma adaptin ear containing, ARF binding protein 1)
- CEP57L1 (centrosomal protein 57 like 1)
- LYPD5 (LY6/PLAUR domain containing 5)
- RELT (RELT TNF receptor)
- PGAP2 (post-GPI attachment to proteins 2)
- METAP2 (methionyl aminopeptidase 2)
- ARMC7 (armadillo repeat containing 7)
- WNT8B (Wnt family member 8B)
- POLE (DNA polymerase epsilon, catalytic subunit)
- FICD (FIC domain protein adenylyltransferase)
- EXOSC2 (exosome component 2)
- AGO1 (argonaute RISC component 1)
- IL1RAPL1 (interleukin 1 receptor accessory protein like 1)
- WRAP73 (WD repeat containing, antisense to TP73)
- ARPC4-TTLL3 (ARPC4-TTLL3 readthrough)
- IL7R (interleukin 7 receptor)

Predicted targets whose best site is 7mer-m8 (213):
ABCB8, ABHD4, AC007375.3, ACTR5, ADAM11, ADCYAP1R1, AGAP2, AJAP1, AKT3, APOC4, APOLD1, ARFGEF3, ARHGAP1, ASB11, ASB6, ATXN1L, ATXN7L3, B3GNT7, BNC2, BSCL2, C11orf68, CABP7, CACNB3, CAPN5, CCAR2,
CCDC171, CCDC85C, CD34, CDX2, CHIC2, CHMP4C, CMC1, CNTNAP1, COPS7B, CRTC1, CSNK1G1, CTNNBL1, CXCR5, DBNL, DCAF11, DEDD, DGKG, DIAPH1, DMRTA1, DNMT3A, DRAM1, DRAXIN, ECE2, EFNB1, ENSG00000263020,
ESRRG, EXT1, FBRS, FBXL19, FGFR1, FHIP2B, FXYD7, GABRE, GAN, GDA, GKN2, GLP1R, GNG2, GNL3L, GPLD1, GPX3, GRM4, HAP1, HEMK1, IGF2, IGFN1, IKBKE, IMPDH1, IPPK, ISY1,
KAT6A, KCNJ5-AS1, KCNN3, KDM5C, KDR, KHNYN, KIAA1614, KIRREL1, KLHDC3, KREMEN1, LASP1, LIF, LIN52, LITAF, LUZP1, MAFG, MALL, MANBAL, MAPK8IP3, MEF2A, MEF2D, METTL22, MEX3A, MGA, MGAT5,
MLEC, MLLT6, MMP24, MOCS1, MORC2, MPST, MTSS2, MTURN, MYH11, MYO18A, NAV1, NECTIN1, NEURL1B, NIT1, NLRC5, NME7, NPTXR, NRGN, NSD1, NSG2, NT5C1A, NTMT1, NXN, OPCML, ORMDL3,
OTUD7B, P2RY2, PACS1, PALM, PARP16, PCYT1B, PDGFRB, PDPK1, PHF1, PIGV, PLEKHO2, POLR3H, PPM1N, PPP1R12B, PPP1R8, PPP1R9A, PRELP, PRR13, PRR19, PSMD11, PTGES3L, RAB26, RARB, RGP1, RIMKLB,
RLIM, RMND5B, RNF157, SAP30BP, SENP5, SEPTIN3, SETD7, SF1, SFMBT1, SHC1, SHH, SLAMF6, SLC17A7, SLC29A1, SMG6, SNX21, SPRED1, SREK1IP1, SRGAP2, SRPRB, SRRM3, ST20-AS1, ST8SIA2, STARD9, STAT3,
STX1B, SURF4, SUSD6, SV2A, SVOP, SYNGR2, SZRD1, TAF5L, TBC1D16, TENT4B, TERT, TET3, TGFBR1, THRA, TIAF1, TM9SF4, TMEM115, TMEM185B, TMEM41A, TMEM86A, TMPRSS5, TNFRSF13C, TOR2A, TP53I11, TRIM41,
TRIM44, TRIM66, TRMT61A, UQCC2, VPS53, VWA7, WDR91, WTIP, XYLT1, YBX2, ZBTB7A, ZBTB7B, ZNF512B

Predicted targets whose best site is 8mer (186):
ZNF646, SV2C, DLX3, ACP7, ACACB, DDX11, GDAP1L1, CCDC74A, SLC30A6, TMEM259, LDLRAD2, ZNF710, ZNF280C, FCGRT, TMED9, GLIPR2, WNT2B, TBC1D10B, HABP4, FOSL2, SEMA4A, RAB3B, C3orf38, CRIM1, ITPA,
SPMIP8, LSP1, LRCH3, PAN2, MTFR1L, NKIRAS2, PRR3, AMOT, PARVA, MCRS1, P3H4, ADGRG1, OCSTAMP, TRIM8, UNC5B, STX3, BORA, SLC46A1, RPRD2, PLEKHM1, SYT2, TIMM22, SLC25A33, KIF6, GRIK3,
KIF21B, TGFBR2, SDC1, IKBKE-AS1, SLC26A10P, TSKU, INSIG1, ZNF787, GSX2, FGF9, ANKRD13C, CBFA2T2, SRCAP, ATG13, GDPD5, JPH4, LGI4, ATP8A2, PRR14L, TIMM13, SLC37A3, ENPP6, HEYL, ALG8, VPS4A,
HS6ST1, BCAM, SOST, RIMS4, ENSG00000267157, SLC23A2, CACNG8, AQP2, PTPRB, RASSF7, TIMP3, TAFA1, SACK1F, LIX1L, HECTD4, DOK6, ZNF445, PEX6, AREL1, CHKB, MLLT1, FGF2, PCDHB16, PPP2R2A, RADIL,
ZNF366, SEMA3G, EEIG1, SMYD1, PKNOX2, POU2F1, ARL4A, PSMF1, SMAD7, ANKRD52, TOMM40L, B4GALNT1, UQCC1, RTN2, ZNF618, MUC19, PADI3, C22orf46P, BSND, ZNF10, CDC5L, USP49, CNPY3, NIPBL, DDHD1,
TMEM242, DCTN3, FNDC5, DLG5, ZNF740, DLGAP3, SRF, HOXB5, NFATC4, FZD5, PLAGL2, SUMO1, NFE2L1, SH2D4B, DUSP16, TXNL1, CARHSP1, EMC10, NODAL, BBC3, HMGA1, HMGB3, CHST3, PRSS8, C1orf35,
C1RL, CCDC92, NEDD8, CYTH3, RASGEF1B, NLK, ZNF609, KCNJ1, ONECUT2, OGT, PDE7A, RBPJL, CORO2B, CASTOR3P, C3orf70, SLC31A1, TIMP4, CEP72, ENO2, IL10RA, NKX3-2, C1orf21, FBXO47, SOCS7, NNAT,
SH2D2A, CBX5, HM13, CDC42SE1, FRMD3, CDC25A, KCNB1, NXF1, SRCIN1, EHF, NHSL2

microRNA family: miR-665
